# gga-miR-193a-3p

Organism: Gallus gallus
Source: miRDB v6.0
Method: targets predicted by MirTarget, scored from 50 to 100; a score above 80 is most likely real

Predicted targets, score 80 to 90 (38):
FAT4, SIAH1, ZMAT3, JAK2, DGKD, SLC35E1, SLC30A10, FRMD6, EPAS1, PLEKHO2, FAM126A, ST6GALNAC5, RGL1, PDP1, FOXK1, UBP1, GRB7, HOXD13, CCAR1, KCTD2, NOVA1, CBP8V2A, OTX2, TGFB2, FRMD4B,
CBP8W2A, RASSF7, CTDSPL2, ZNF385B, WDR62, TBL1XR1, CLSTN1, GZF1, VEGFRKDRL, KRAS, PDE5A, HDAC1, ARFIP1

Predicted targets, score 90 to 100 (13):
CDC50A TXLNG FLI1 FCHSD2 DCAF7 TNFRSF21 IL17RD SEMA4D CNOT6 FHDC1 MAPK10 IMPA1 RUNX1T1

Transcript models since retired from RefSeq, score 80 or more (25):
- XM_001234658
- XM_004941236
- XM_004941237
- XM_004941238
- XM_004941239
- XM_015281434
- XM_015281439
- XM_015281742
- XM_015282770
- XM_015282771
- XM_015282776
- XM_015282931
- XM_015282932
- XM_015285144
- XM_015286727
- XM_015288813
- XM_015295122
- XM_015299243
- XM_015299244
- XM_015299245
- XM_015299246
- XM_015299253
- XM_414938
- XM_415687
- XM_420631
